microRNA set: Prion Diseases
Species: Homo sapiens
Database: miEAA, MNDR precursor

microRNAs (12):
hsa-mir-124-3, hsa-mir-486-1, hsa-mir-664a, hsa-mir-371a, hsa-mir-663a, hsa-mir-1184-1, hsa-mir-1972-1, hsa-mir-203a, hsa-mir-509-1, hsa-mir-451a, hsa-mir-124-2, hsa-mir-151a
